Organism: Homo sapiens
Source: singleCellBase
Tissue: Colon

Markers, PMID 31270164 (1):
MS4A1

Markers, PMID 31730855 (1):
XK

Markers, PMID 31730855 (34):
- BTK (Bruton tyrosine kinase)
- BCL2A1 (BCL2 related protein A1)
- ANXA6 (annexin A6)
- ACP5 (acid phosphatase 5, tartrate resistant)
- AP1B1 (adaptor related protein complex 1 subunit beta 1)
- ARHGAP24 (Rho GTPase activating protein 24)
- ADAM28 (ADAM metallopeptidase domain 28)
- BCL7A (BAF chromatin remodeling complex subunit BCL7A)
- AFF3 (ALF transcription elongation factor 3)
- ALG13 (ALG13 UDP-N-acetylglucosaminyltransferase subunit)
- SAILR (survival associated immune regulatory RNA)
- BIRC3 (baculoviral IAP repeat containing 3)
- BLK (BLK proto-oncogene, Src family tyrosine kinase)
- BANK1 (B cell scaffold protein with ankyrin repeats 1)
- APPL1 (adaptor protein, phosphotyrosine interacting with PH domain and leucine zipper 1)
- SELENOH (selenoprotein H)
- ARL4A (ARF like GTPase 4A)
- ATP6V1G1 (ATPase H+ transporting V1 subunit G1)
- ARHGAP17 (Rho GTPase activating protein 17)
- ARRDC2 (arrestin domain containing 2)
- BASP1 (brain abundant membrane attached signal protein 1)
- ALOX5 (arachidonate 5-lipoxygenase)
- C1
- BTN2A2 (butyrophilin subfamily 2 member A2)
- BCAS4 (breast carcinoma amplified sequence 4)
- BACH1 (BTB domain and CNC homolog 1)
- ARPC3 (actin related protein 2/3 complex subunit 3)
- BCL11A (BCL11 transcription factor A)
- ANKRD13A (ankyrin repeat domain 13A)
- BLNK (B cell linker)
- ARHGAP25 (Rho GTPase activating protein 25)
- BTG1 (BTG anti-proliferation factor 1)
- BLOC1S2 (biogenesis of lysosomal organelles complex 1 subunit 2)
- BACH2 (BACH transcriptional regulator 2)

Markers, PMID 31730855 (39):
ACP5, ANXA4, ARID3A, BHLHE41, CAPG, CCR1, CLECL1, COPDA1, CYTOR, DUSP4, ENTPD1, FCRL4, FCRL5, FGR, GPR34, GPRIN3, GSN, HCK, HMOX1, ITGAX, LIMK1, LRRK2, MYL9, MYO1F, NKG7,
PD, PLXNC1, PREX1, PTPN1, RAB31, RP11-24F11.2, RP11-444D3.1, RUNX2, S100A11, TBC1D9, TESC, TNFRSF13B, XIST, ZEB2

Markers, PMID 31730855 (42):
- LIMD2 (LIM domain containing 2)
- TCEA1 (transcription elongation factor A1)
- TKT (transketolase)
- BCAS4 (breast carcinoma amplified sequence 4)
- IGLL5 (immunoglobulin lambda like polypeptide 5)
- PTTG1 (PTTG1 regulator of sister chromatid separation, securin)
- ELL3 (elongation factor for RNA polymerase II 3)
- TPD52 (tumor protein D52)
- PPP1CC (protein phosphatase 1 catalytic subunit gamma)
- CD79B (CD79b molecule)
- HMGN1 (high mobility group nucleosome binding domain 1)
- DCAF12 (DDB1 and CUL4 associated factor 12)
- GAPDH (glyceraldehyde-3-phosphate dehydrogenase)
- USP53 (ubiquitin specific peptidase 53)
- POU2AF1 (POU class 2 homeobox associating factor 1)
- MME (membrane metalloendopeptidase)
- SERF2 (small EDRK-rich factor 2)
- BIK (BCL2 interacting killer)
- SUSD3 (sushi domain containing 3)
- TCL1A (TCL1 family AKT coactivator A)
- H2AZ2 (H2A.Z variant histone 2)
- AICDA (activation induced cytidine deaminase)
- MEF2B (myocyte enhancer factor 2B)
- ATP5MG (ATP synthase membrane subunit g)
- STMN1 (stathmin 1)
- DYNLL1 (dynein light chain LC8-type 1)
- ISG20 (interferon stimulated exonuclease gene 20)
- CD27 (CD27 molecule)
- SH3TC1 (SH3 domain and tetratricopeptide repeats 1)
- ARLN (allregulin)
- SEC14L1 (SEC14 like lipid binding 1)
- HMGN2 (high mobility group nucleosomal binding domain 2)
- COL9A3 (collagen type IX alpha 3 chain)
- BCL7A (BAF chromatin remodeling complex subunit BCL7A)
- NEIL1 (nei like DNA glycosylase 1)
- ACTG1 (actin gamma 1)
- SLC2A5 (solute carrier family 2 member 5)
- CD38 (CD38 molecule)
- RASSF6 (Ras association domain family member 6)
- RGS13 (regulator of G protein signaling 13)
- BACH2 (BACH transcriptional regulator 2)
- UBE2J1 (ubiquitin conjugating enzyme E2 J1)

Markers, PMID 31730855 (45):
ARL6IP1 ASPM AURKB BIK BIRC5 CALM2 CALM3 CC2 CCNB1 CCNB2 CDC20 CDCA3 CDCA8 CDK1 CDKN3 CENPA CENPE CENPF CKS1B CKS2 GAPDH H2AZ1 H2AZ2 HM HMGB1
HMGB2 HMGN2 HMMR IRAG2 JPT1 KP2 MKI67 NUSAP1 PLK1 PTTG1 RGS13 SMC4 STMN1 TOP2A TPX2 TUBA1B TUBA1C TUBB TUBB4B UBE2C

Markers, PMID 31730855 (44):
- H4C3 (H4 clustered histone 3)
- MCM3 (minichromosome maintenance complex component 3)
- HNRNPAB (heterogeneous nuclear ribonucleoprotein A/B)
- MCM7 (minichromosome maintenance complex component 7)
- STMN1 (stathmin 1)
- FEN
- CENPM (centromere protein M)
- HMGN1 (high mobility group nucleosome binding domain 1)
- MCM5 (minichromosome maintenance complex component 5)
- DNMT1 (DNA methyltransferase 1)
- RGS13 (regulator of G protein signaling 13)
- GCHFR (GTP cyclohydrolase I feedback regulator)
- MEF2B (myocyte enhancer factor 2B)
- HMGN2 (high mobility group nucleosomal binding domain 2)
- DHFR (dihydrofolate reductase)
- PCLAF (PCNA clamp associated factor)
- H2AZ2 (H2A.Z variant histone 2)
- MACROH2A1 (macroH2A.1 histone)
- RMI2 (RecQ mediated genome instability 2)
- ASF1B (anti-silencing function 1B histone chaperone)
- TUBA1B (tubulin alpha 1b)
- GINS2 (GINS complex subunit 2)
- TUBB (tubulin beta class I)
- CARHSP1 (calcium regulated heat stable protein 1)
- DUT (deoxyuridine triphosphatase)
- GSTP1 (glutathione S-transferase pi 1)
- GAPDH (glyceraldehyde-3-phosphate dehydrogenase)
- UHRF1 (ubiquitin like with PHD and ring finger domains 1)
- TK1 (thymidine kinase 1)
- RANBP1 (RAN binding protein 1)
- CDT1 (chromatin licensing and DNA replication factor 1)
- DEK (DEK proto-oncogene)
- PC (pyruvate carboxylase)
- SLBP (stem-loop histone mRNA binding protein)
- RRM2 (ribonucleotide reductase regulatory subunit M2)
- HMGA1 (high mobility group AT-hook 1)
- HMGB1 (high mobility group box 1)
- PKMYT1 (protein kinase, membrane associated tyrosine/threonine 1)
- TYMS (thymidylate synthetase)
- CDCA7 (cell division cycle associated 7)
- MYBL2 (MYB proto-oncogene like 2)
- FABP5 (fatty acid binding protein 5)
- HMGB2 (high mobility group box 2)
- H2AZ1 (H2A.Z variant histone 1)

Markers, PMID 31730855 (44):
- MEF2B (myocyte enhancer factor 2B)
- SEC14L1 (SEC14 like lipid binding 1)
- CD38 (CD38 molecule)
- ATP5MG (ATP synthase membrane subunit g)
- LCP1 (lymphocyte cytosolic protein 1)
- RGS16 (regulator of G protein signaling 16)
- BASP1 (brain abundant membrane attached signal protein 1)
- ALOX5AP (arachidonate 5-lipoxygenase activating protein)
- CD40 (CD40 molecule)
- MYO1E (myosin IE)
- RFTN1 (raftlin, lipid raft linker 1)
- METAP2 (methionyl aminopeptidase 2)
- LIMD2 (LIM domain containing 2)
- CTSH (cathepsin H)
- KLHL6 (kelch like family member 6)
- CCDC88A (coiled-coil and HOOK domain protein 88A)
- CD27 (CD27 molecule)
- GCHFR (GTP cyclohydrolase I feedback regulator)
- POU2AF1 (POU class 2 homeobox associating factor 1)
- DEF8 (differentially expressed in FDCP 8 homolog)
- LCK (LCK proto-oncogene, Src family tyrosine kinase)
- GAPDH (glyceraldehyde-3-phosphate dehydrogenase)
- LPP (LIM domain containing preferred translocation partner in lipoma)
- SERF2 (small EDRK-rich factor 2)
- TUBB3 (tubulin beta 3 class III)
- DCAF12 (DDB1 and CUL4 associated factor 12)
- PAG1 (phosphoprotein membrane anchor with glycosphingolipid microdomains 1)
- IRAG2 (inositol 1,4,5-triphosphate receptor associated 2)
- NEIL1 (nei like DNA glycosylase 1)
- ARPC2 (actin related protein 2/3 complex subunit 2)
- GRHPR (glyoxylate and hydroxypyruvate reductase)
- SERPI9
- TKT (transketolase)
- CAMK1 (calcium/calmodulin dependent protein kinase I)
- BIK (BCL2 interacting killer)
- BCAS4 (breast carcinoma amplified sequence 4)
- ELL3 (elongation factor for RNA polymerase II 3)
- SYNE
- HMGN1 (high mobility group nucleosome binding domain 1)
- ACTG1 (actin gamma 1)
- HMCES (5-hydroxymethylcytosine binding, ES cell specific)
- VNN2 (vanin 2)
- ACTB (actin beta)
- UBE2J1 (ubiquitin conjugating enzyme E2 J1)

Markers, PMID 31730855 (41):
HLA-C, MARCKS, LDLRAD4, CD44, ADGRE5, RPS3A, UBC, TSC22D3, RP5-887A10.1, RPS14, AHK, RSET2, KLF6, TOMM7, CLECL1, TNFRSF13B, JCHAIN, RPL3, TNFSF9, VIM, RPS25, EMP3, CCDC50, RPS18, TBC1D9,
CD82, SSPN, TMEM273, S100A6, CD27, S100A4, B2M, CRIP1, SAMSN1, EEF1B2, NR4A2, AIM2, LM, GPR183, CAPG, CD24

Markers, PMID 31730855 (42):
NIBAN3, HLA-A, FOS, HLA-DRB1, HLA-E, CD72, S1PR1, FTH1, SELL, CCR7, HLA, IFI44L, RPS4Y1, IFITM2, VPS37B, IFITM1, PLAC8, SARAF, BTG1, MT-ND2, PDE4B, CD55, ZFP36L2, CHI3L2, NR4A2,
LY6E, TMSB10, CD52, FXYD5, FCMR, ZNF331, IGHD, SLC2A3, CD69, RPS27, C1orf162, CLEC2B, FCER2, BANK1, FTL, CXCR4, RPS29

Markers, PMID 31730855 (34):
BTK BLK ADAM28 SELENOH BACH2 ATP6V1G1 ANKRD13A ARHGAP25 BLNK BCL7A APPL1 AFF3 ALOX5 BIRC3 BCL11A ARHGAP17 BLOC1S2 AP1B1 BANK1 ARL4A BCL2A1 ANXA6 BTG1 BCAS4 BTN2A2
ALG13 SAILR ARPC3 BACH1 C1 ACP5 ARHGAP24 BASP1 ARRDC2

Markers, PMID 31730855 (39):
- S100A11 (S100 calcium binding protein A11)
- GSN (gelsolin)
- ANXA4 (annexin A4)
- XIST (X inactive specific transcript)
- TESC (tescalcin)
- DUSP4 (dual specificity phosphatase 4)
- RUNX2 (RUNX family transcription factor 2)
- COPDA1 (chronic obstructive pulmonary disease associated lncRNA 1)
- PTPN1 (protein tyrosine phosphatase non-receptor type 1)
- FCRL5 (Fc receptor like 5)
- ITGAX (integrin subunit alpha X)
- RP11-444D3.1
- PLXNC1 (plexin C1)
- ENTPD1 (ectonucleoside triphosphate diphosphohydrolase 1)
- ZEB2 (zinc finger E-box binding homeobox 2)
- BHLHE41 (basic helix-loop-helix family member e41)
- NKG7 (natural killer cell granule protein 7)
- CLECL1 (C-type lectin like 1)
- HCK (HCK proto-oncogene, Src family tyrosine kinase)
- MYO1F (myosin IF)
- FCRL4 (Fc receptor like 4)
- HMOX1 (heme oxygenase 1)
- FGR (FGR proto-oncogene, Src family tyrosine kinase)
- TBC1D9 (TBC1 domain family member 9)
- CAPG (capping actin protein, gelsolin like)
- LRRK2 (leucine rich repeat kinase 2)
- ARID3A (AT-rich interaction domain 3A)
- RAB31 (RAB31, member RAS oncogene family)
- CCR1 (C-C motif chemokine receptor 1)
- CYTOR (cytoskeleton regulator RNA)
- PREX1 (phosphatidylinositol-3,4,5-trisphosphate dependent Rac exchange factor 1)
- RP11-24F11.2
- GPR34 (G protein-coupled receptor 34)
- TNFRSF13B (TNF receptor superfamily member 13B)
- ACP5 (acid phosphatase 5, tartrate resistant)
- PD
- GPRIN3 (GPRIN family member 3)
- LIMK1 (LIM domain kinase 1)
- MYL9 (myosin light chain 9)

Markers, PMID 31730855 (42):
- ACTG1 (actin gamma 1)
- AICDA (activation induced cytidine deaminase)
- ARLN (allregulin)
- ATP5MG (ATP synthase membrane subunit g)
- BACH2 (BACH transcriptional regulator 2)
- BCAS4 (breast carcinoma amplified sequence 4)
- BCL7A (BAF chromatin remodeling complex subunit BCL7A)
- BIK (BCL2 interacting killer)
- CD27 (CD27 molecule)
- CD38 (CD38 molecule)
- CD79B (CD79b molecule)
- COL9A3 (collagen type IX alpha 3 chain)
- DCAF12 (DDB1 and CUL4 associated factor 12)
- DYNLL1 (dynein light chain LC8-type 1)
- ELL3 (elongation factor for RNA polymerase II 3)
- GAPDH (glyceraldehyde-3-phosphate dehydrogenase)
- H2AZ2 (H2A.Z variant histone 2)
- HMGN1 (high mobility group nucleosome binding domain 1)
- HMGN2 (high mobility group nucleosomal binding domain 2)
- IGLL5 (immunoglobulin lambda like polypeptide 5)
- ISG20 (interferon stimulated exonuclease gene 20)
- LIMD2 (LIM domain containing 2)
- MEF2B (myocyte enhancer factor 2B)
- MME (membrane metalloendopeptidase)
- NEIL1 (nei like DNA glycosylase 1)
- POU2AF1 (POU class 2 homeobox associating factor 1)
- PPP1CC (protein phosphatase 1 catalytic subunit gamma)
- PTTG1 (PTTG1 regulator of sister chromatid separation, securin)
- RASSF6 (Ras association domain family member 6)
- RGS13 (regulator of G protein signaling 13)
- SEC14L1 (SEC14 like lipid binding 1)
- SERF2 (small EDRK-rich factor 2)
- SH3TC1 (SH3 domain and tetratricopeptide repeats 1)
- SLC2A5 (solute carrier family 2 member 5)
- STMN1 (stathmin 1)
- SUSD3 (sushi domain containing 3)
- TCEA1 (transcription elongation factor A1)
- TCL1A (TCL1 family AKT coactivator A)
- TKT (transketolase)
- TPD52 (tumor protein D52)
- UBE2J1 (ubiquitin conjugating enzyme E2 J1)
- USP53 (ubiquitin specific peptidase 53)

Markers, PMID 31730855 (45):
- HM
- GAPDH (glyceraldehyde-3-phosphate dehydrogenase)
- CALM2 (calmodulin 2)
- CDCA3 (cell division cycle associated 3)
- AURKB (aurora kinase B)
- CDC20 (cell division cycle 20)
- TPX2 (TPX2 microtubule nucleation factor)
- HMGN2 (high mobility group nucleosomal binding domain 2)
- BIK (BCL2 interacting killer)
- CDCA8 (cell division cycle associated 8)
- PLK1 (polo like kinase 1)
- NUSAP1 (nucleolar and spindle associated protein 1)
- ASPM (assembly factor for spindle microtubules)
- CENPE (centromere protein E)
- CKS1B (CDC28 protein kinase regulatory subunit 1B)
- H2AZ1 (H2A.Z variant histone 1)
- PTTG1 (PTTG1 regulator of sister chromatid separation, securin)
- UBE2C (ubiquitin conjugating enzyme E2 C)
- RGS13 (regulator of G protein signaling 13)
- IRAG2 (inositol 1,4,5-triphosphate receptor associated 2)
- BIRC5 (baculoviral IAP repeat containing 5)
- ARL6IP1 (ARL6 interacting reticulophagy regulator 1)
- HMMR (hyaluronan mediated motility receptor)
- SMC4 (structural maintenance of chromosomes 4)
- TUBB4B (tubulin beta 4B class IVb)
- JPT1 (Jupiter microtubule associated homolog 1)
- CCNB2 (cyclin B2)
- KP2
- HMGB1 (high mobility group box 1)
- TUBA1C (tubulin alpha 1c)
- TUBB (tubulin beta class I)
- CDK1 (cyclin dependent kinase 1)
- HMGB2 (high mobility group box 2)
- CDKN3 (cyclin dependent kinase inhibitor 3)
- H2AZ2 (H2A.Z variant histone 2)
- MKI67 (marker of proliferation Ki-67)
- TOP2A (DNA topoisomerase II alpha)
- STMN1 (stathmin 1)
- CC2
- CKS2 (CDC28 protein kinase regulatory subunit 2)
- TUBA1B (tubulin alpha 1b)
- CENPF (centromere protein F)
- CCNB1 (cyclin B1)
- CENPA (centromere protein A)
- CALM3 (calmodulin 3)

Markers, PMID 31730855 (44):
- GSTP1 (glutathione S-transferase pi 1)
- PCLAF (PCNA clamp associated factor)
- RMI2 (RecQ mediated genome instability 2)
- MCM5 (minichromosome maintenance complex component 5)
- SLBP (stem-loop histone mRNA binding protein)
- DUT (deoxyuridine triphosphatase)
- UHRF1 (ubiquitin like with PHD and ring finger domains 1)
- HMGB2 (high mobility group box 2)
- HMGB1 (high mobility group box 1)
- DHFR (dihydrofolate reductase)
- MEF2B (myocyte enhancer factor 2B)
- H4C3 (H4 clustered histone 3)
- CARHSP1 (calcium regulated heat stable protein 1)
- CENPM (centromere protein M)
- GAPDH (glyceraldehyde-3-phosphate dehydrogenase)
- CDCA7 (cell division cycle associated 7)
- FEN
- RRM2 (ribonucleotide reductase regulatory subunit M2)
- HMGN2 (high mobility group nucleosomal binding domain 2)
- GCHFR (GTP cyclohydrolase I feedback regulator)
- GINS2 (GINS complex subunit 2)
- PKMYT1 (protein kinase, membrane associated tyrosine/threonine 1)
- DNMT1 (DNA methyltransferase 1)
- DEK (DEK proto-oncogene)
- MACROH2A1 (macroH2A.1 histone)
- TYMS (thymidylate synthetase)
- HNRNPAB (heterogeneous nuclear ribonucleoprotein A/B)
- H2AZ2 (H2A.Z variant histone 2)
- HMGN1 (high mobility group nucleosome binding domain 1)
- ASF1B (anti-silencing function 1B histone chaperone)
- TUBB (tubulin beta class I)
- HMGA1 (high mobility group AT-hook 1)
- H2AZ1 (H2A.Z variant histone 1)
- TK1 (thymidine kinase 1)
- MCM3 (minichromosome maintenance complex component 3)
- FABP5 (fatty acid binding protein 5)
- MYBL2 (MYB proto-oncogene like 2)
- MCM7 (minichromosome maintenance complex component 7)
- PC (pyruvate carboxylase)
- RANBP1 (RAN binding protein 1)
- CDT1 (chromatin licensing and DNA replication factor 1)
- TUBA1B (tubulin alpha 1b)
- STMN1 (stathmin 1)
- RGS13 (regulator of G protein signaling 13)

Markers, PMID 31730855 (44):
- ELL3 (elongation factor for RNA polymerase II 3)
- RFTN1 (raftlin, lipid raft linker 1)
- SEC14L1 (SEC14 like lipid binding 1)
- BASP1 (brain abundant membrane attached signal protein 1)
- SYNE
- SERPI9
- TUBB3 (tubulin beta 3 class III)
- VNN2 (vanin 2)
- CD27 (CD27 molecule)
- DCAF12 (DDB1 and CUL4 associated factor 12)
- MYO1E (myosin IE)
- ARPC2 (actin related protein 2/3 complex subunit 2)
- ACTB (actin beta)
- ALOX5AP (arachidonate 5-lipoxygenase activating protein)
- CTSH (cathepsin H)
- KLHL6 (kelch like family member 6)
- GCHFR (GTP cyclohydrolase I feedback regulator)
- GRHPR (glyoxylate and hydroxypyruvate reductase)
- LIMD2 (LIM domain containing 2)
- RGS16 (regulator of G protein signaling 16)
- PAG1 (phosphoprotein membrane anchor with glycosphingolipid microdomains 1)
- ACTG1 (actin gamma 1)
- GAPDH (glyceraldehyde-3-phosphate dehydrogenase)
- ATP5MG (ATP synthase membrane subunit g)
- CD38 (CD38 molecule)
- MEF2B (myocyte enhancer factor 2B)
- CAMK1 (calcium/calmodulin dependent protein kinase I)
- NEIL1 (nei like DNA glycosylase 1)
- DEF8 (differentially expressed in FDCP 8 homolog)
- BCAS4 (breast carcinoma amplified sequence 4)
- POU2AF1 (POU class 2 homeobox associating factor 1)
- CCDC88A (coiled-coil and HOOK domain protein 88A)
- METAP2 (methionyl aminopeptidase 2)
- TKT (transketolase)
- UBE2J1 (ubiquitin conjugating enzyme E2 J1)
- HMCES (5-hydroxymethylcytosine binding, ES cell specific)
- LCK (LCK proto-oncogene, Src family tyrosine kinase)
- LPP (LIM domain containing preferred translocation partner in lipoma)
- SERF2 (small EDRK-rich factor 2)
- HMGN1 (high mobility group nucleosome binding domain 1)
- IRAG2 (inositol 1,4,5-triphosphate receptor associated 2)
- LCP1 (lymphocyte cytosolic protein 1)
- CD40 (CD40 molecule)
- BIK (BCL2 interacting killer)

Markers, PMID 31730855 (41):
ADGRE5, AHK, AIM2, B2M, CAPG, CCDC50, CD24, CD27, CD44, CD82, CLECL1, CRIP1, EEF1B2, EMP3, GPR183, HLA-C, JCHAIN, KLF6, LDLRAD4, LM, MARCKS, NR4A2, RP5-887A10.1, RPL3, RPS14,
RPS18, RPS25, RPS3A, RSET2, S100A4, S100A6, SAMSN1, SSPN, TBC1D9, TMEM273, TNFRSF13B, TNFSF9, TOMM7, TSC22D3, UBC, VIM

Markers, PMID 31730855 (42):
BANK1, BTG1, C1orf162, CCR7, CD52, CD55, CD69, CD72, CHI3L2, CLEC2B, CXCR4, FCER2, FCMR, FOS, FTH1, FTL, FXYD5, HLA, HLA-A, HLA-DRB1, HLA-E, IFI44L, IFITM1, IFITM2, IGHD,
LY6E, MT-ND2, NIBAN3, NR4A2, PDE4B, PLAC8, RPS27, RPS29, RPS4Y1, S1PR1, SARAF, SELL, SLC2A3, TMSB10, VPS37B, ZFP36L2, ZNF331

Markers, PMID 31730855 (35):
ABI1 AC007386.4 ACADM ACAP2 ACAT2 ACOT7 ACP1 ACSF3 ACTB ACTG1 ACTL6A ACTR2 ACTR3 ACYP1 ADA AFF2 AHCY AHSA1 AICDA AIM2 AK2 AKR1B1 AKR7A2 ALDH5A1 ALDOA
ALOX5 ANAPC11 ANAPC15 ANKRD13A ANLN ANP32A ANP32B ANP32E ANX SAILR

Markers, PMID 31730855 (35):
ALDOA, ACYP1, ANKRD13A, ABI1, AIM2, ACTR2, ANAPC15, ADA, ALOX5, ANLN, ANP32B, AC007386.4, AHSA1, ACTG1, ANAPC11, AK2, ACADM, AKR1B1, ACAP2, AKR7A2, AHCY, ACTL6A, ACSF3, ACTR3, ANP32A,
AFF2, SAILR, ALDH5A1, ACP1, AICDA, ANP32E, ACAT2, ACOT7, ACTB, ANX

Markers, PMID 32066951 (4):
- TNFRSF13B (TNF receptor superfamily member 13B)
- CD19 (CD19 molecule)
- CD40 (CD40 molecule)
- MS4A1 (membrane spanning 4-domains A1)

Markers, PMID 32066951 (3):
- TCL1A (TCL1 family AKT coactivator A)
- FCER2 (Fc epsilon receptor II)
- CXCR5 (C-X-C motif chemokine receptor 5)

Markers, PMID 32066951 (2):
CD38 SDC1

Markers, PMID 32451460 (1):
CD79A

Cell type: B cells, Colon
Subtypes: Brm-FCRL4; Plasmablast-AICDA; Plasmablast-MKI67; Plasmablast-PC; Plasmablast-SERPI9; Brm-CD27hi; Brm-CD27lo; Mitotic B cells; Memory B cells; Follicular B cells; Plasma cells
Papers: High-dimensional cytometric analysis of colorectal cancer reveals novel mediators of antitumour immunity | Mucosal Profiling of Pediatric-Onset Colitis and IBD Reveals Common Pathogenics and Therapeutic Pathways | Distinct microbial and immune niches of the Human colon | Lineage-dependent gene expression programs influence the immune landscape of colorectal cancer
